Gene-disease associations from all sources, text mining included, DisGeNET
Organism: Homo sapiens
Each line gives the genes, then the name.

F5 -> Bleeding Disorder, East Texas Type
F2, SST, GABBR2 -> Bleeding esophageal varices
F13A1, F13B, KRT1 -> Bleeding with minor or no trauma
CDH1, CTNND1 -> Blepharo-cheilo-dontic syndrome
CDH11, GSN, ADAMTS2, ELN -> Blepharochalasis
MED12, KAT6B, KIFBP -> Blepharophimosis syndrome Ohdo type
FOXL2 -> Blepharophimosis syndrome type 1
FOXL2 -> Blepharophimosis syndrome type 2
FOXL2 -> Blepharophimosis, Ptosis, and Epicanthus Inversus Type II
AR, MTM1, MAMLD1 -> Blind vagina
HLA-A -> Blind-spot enlargment
ATIC, RPE65, LCA5 -> Blindness, Acquired
TIMM8A, POLG, DOCK7 -> Blindness, Cortical
ATIC, RPE65, LCA5 -> Blindness, Hysterical
ATIC, RPE65, LCA5, MOG -> Blindness, Monocular
ATIC, RPE65, LCA5 -> Blindness, Transient
LAMB3 -> Blister with infection
FLNB, DLL3, HES7, MESP2 -> Block vertebrae
PDE3A, PDE4D, PRKAR1A, PTH -> Blomstrand dysplasia
MTHFR, F5, F10, F2, F9 -> Blood Coagulation Disorders, Inherited
RGS2 -> Blood Pressure Disorders
MDGA2 -> Blood Viscosity
CTLA4 -> Blood autoimmune disorders
SMPD1 -> Blood gases abnormal
ABO -> Blood type incompatibility
DST, LIFR -> Blotching pigmentation of the skin
TEK, GLMN, KRIT1 -> Blue rubber bleb nevus syndrome
SMAD4, BMPR1A -> Bmpr1a-Related Juvenile Polyposis
PHOBS -> Body Dysmorphic Disorders
ACAT1, GPR101 -> Body Odor, CTCAE
CRH, MEF2C, TRH -> Body Rocking
LEP -> Body Weight Changes
ACAT1, GPR101 -> Body odor
ELANE -> Body skin hyperlaxity due to vitamin K dependent coagulation factor deficiency
COL7A1, MMP1 -> Boerhaave syndrome
ASXL1, KLHL7, ASXL3, CRLF1, CD96 -> Bohring syndrome
CYS1 -> Boichis syndrome
IL6, PTH, PTHLH -> Bone Demineralization, Pathologic
PDGFA, PTH -> Bone Diseases, Endocrine
FOS -> Bone Epithelioid Hemangioma
